BIOCARTA_INSULIN_PATHWAY
Rattus norvegicus, MSigDB C2, Enrichment Map gene sets

Note: members projected from human orthologs

Genes (20):
Csnk2a1, Insr, Ptpn11, Hras, Map2k1, Mapk3, Sos1, Fos, Mapk8, Jun, Raf1, Irs1, Pik3r1, Slc2a4, Grb2, Shc1, Rasa1, Srf, Pik3cg, Elk1
